# regulation of amyloid-beta formation

Organism: Rattus norvegicus
Source: Gene Ontology annotations
Aspect: biological process
Evidence codes: ISO sequence orthology; ISS sequence or structural similarity

Any process that modulates the frequency, rate or extent of amyloid-beta formation.

Genes annotated directly (3):
- Tmed10 (transmembrane p24 trafficking protein 10): involved in, ISS; ISO
- Dyrk1a (dual specificity tyrosine phosphorylation regulated kinase 1A): involved in, ISO
- Olfm1 (olfactomedin 1): acts upstream of or within, ISO

Shown not to apply (1):
- Picalm (phosphatidylinositol binding clathrin assembly protein)

Further genes annotated to more specific terms (56):
Mir103a2 Efna1 Gsk3a Rtn2 Mir361 Mir298 Mir455 Mir103a1 Sp1 Rela Rtn1 Picalm Mir24-2 Ifngr1 Gdpd5 Mir15b Rtn3 Lrrtm3 Mir153 Abca2 Mir186 Rtn4 Casp3 Abca7 Mir29b-3
Pin1 Gga3 Chrna7 Epha4 Apoe Igf1 Reck Prnp Mir29b1 Rock2 Clu Hap1 Mir29b2 Csnk1e Abcg1 Bin1 Gsap Rock1 Mir24-1 Spon1 Sorl1 Mir339 Mir206 Ifng Slc2a13
App Adam10 Mir16-2 Mir29a Tnf Ntrk2

Identifier: GO:1902003
Synonyms: regulation of beta-amyloid formation
Parent terms: is a regulation of amyloid precursor protein catabolic process
Regulates: regulates amyloid-beta formation
Child terms with annotated genes: positive regulation of amyloid-beta formation (22); negative regulation of amyloid-beta formation (38)
